Organism: Homo sapiens
Source: Harmonizome dataset HPO Gene-Disease Associations
Set type: phenotype
Association: gene-phenotype associations by mapping disease genes to disease phenotypes
Measurement: association by data aggregation

Genes (8):
KIF1B, NF1, PRKAR1A, RET, SDHB, SDHC, SDHD, VHL

Gene set: pheochromocytoma
Pheochromocytomas (also known as chromaffin tumors) produce, store, and secrete catecholamines. Pheochromocytomas usually originate from the adrenal medulla but may also develop from chromaffin cells in or about sympathetic ganglia. A common symptom of pheochromocytoma is hypertension owing to release of catecholamines. (Human Phenotype Ontology, HP_0002666)
Link: http://compbio.charite.de/hpoweb/showterm?id=HP:0002666
